Organism: Saccharomyces cerevisiae S288C
Source: Alliance of Genome Resources disease annotations
Evidence codes: IEA electronic annotation

Associated genes (1):
- PMT4 (dolichyl-phosphate-mannose-protein mannosyltransferase): implicated via orthology, IEA based on POMT1 (Hsa), rt (Dme)

Disease: congenital muscular dystrophy-dystroglycanopathy type A1
A congenital muscular dystrophy-dystroglycanopathy type A that has material basis in homozygous or compound heterozygous mutation in POMT1 on 9q34.13.
Identifier: DOID:0111237
Synonyms: cerebroocular dysplasia-muscular dystrophy syndrome; COD-MD syndrome; congenital muscular dystrophy dystroglycanopathy with brain and eye anomalies, type A1; HARD syndrome; hydrocephalus, agyria, and retinal dysplasia; MDDGA1
Parent terms: is a congenital muscular dystrophy-dystroglycanopathy type A
